# basic amino acid transmembrane transporter activity

Organism: Macaca mulatta
Source: Gene Ontology annotations
Aspect: molecular function
Evidence codes: IBA biological aspect of ancestor; IEA electronic annotation

Enables the transfer of basic amino acids from one side of a membrane to the other. Basic amino acids have side chains with a positive charge at pH 7.3.

Genes annotated directly (1):
- SLC7A7 (solute carrier family 7 member 7): enables, IBA; IEA

Genes annotated directly: enables, IEA (5):
- SLC25A29 (solute carrier family 25 member 29)
- SLC7A1 (solute carrier family 7 member 1)
- SLC66A1 (solute carrier family 66 member 1)
- SLC7A3 (solute carrier family 7 member 3)
- SLC7A6 (solute carrier family 7 member 6)

Further genes annotated to more specific terms (12):
SLC25A2, SLC38A9, SLC38A4, SLC38A3, SLC47A1, SLC38A5, SLC66A1L, SLC15A4, SLC22A2, SLC7A9, TMEM44, SLC7A2

Identifier: GO:0015174
Synonyms: basic amino acid permease activity
Parent terms: is a amino acid transmembrane transporter activity
Child terms with annotated genes: high-affinity basic amino acid transmembrane transporter activity (1); L-histidine transmembrane transporter activity (5); L-lysine transmembrane transporter activity (9); L-arginine transmembrane transporter activity (13); broad specificity neutral L-amino acid:basic L-amino acid antiporter activity (1)
